Organism: Mus musculus
Source: Alliance of Genome Resources disease annotations
Evidence codes: IEA electronic annotation

Associated genes (1):
- Pax6 (paired box 6): implicated via orthology, IEA based on PAX6 (Hsa)

Disease: cataract 27
A cataract that has material basis in mutation in the region 2p12.
Identifier: DOID:0110233
Synonyms: cataract 27 nuclear progressive; Cataract, Congenital, Nuclear Progressive; CCNP; CTRCT27; nuclear progressive cataract
Parent terms: is a genetic disease; is a cataract
